# Alveolar capillary dysplasia

Organism: Homo sapiens
Source: Enrichr library Rare Diseases AutoRIF ARCHS4 Predictions
Set type: genes associated with a disease
Resource: https://amp.pharm.mssm.edu/geneshot/

Genes (200):
ECE1, TNS3, POFUT2, TRIOBP, TMEM63B, CKAP4, ARHGEF17, BMP1, NCOR2, LRP1, SBNO2, NAGLU, CD81, CNOT12, NHERF2, EVC, RHBDF1, CD93, TRIP10, MGAT1, RRAS, COL6A1, CAPNS1, NIBAN2, SPARC,
IGFBP4, EPAS1, TLN1, PXDN, TAOK2, HDLBP, SERPINH1, LOXL2, RCN3, CD276, COL6A2, SH3PXD2A, MYOF, TBC1D2B, FKBP10, GNAI2, BGN, SORBS3, ARHGAP31, TNS1, PHLDB1, AKT1, VIM, SEC61A1, DDR2,
TTYH3, EMILIN1, SH3PXD2B, COL18A1, MYH9, NECTIN2, ACVRL1, ENG, ACTN1, CLIC4, PDLIM7, ADGRA2, LZTS2, KIF1C, C1R, JCAD, ACTN4, ADAMTS2, LASP1, CRTAP, TMEM184B, GNS, NUCB1, TGFBR2, SASH1,
SCAF1, TNS2, BCAR1, MRC2, PXDC1, ITGB5, EXT1, VASN, PLXNB2, LRP10, RHOC, PLXND1, SNX33, MCAM, SKI, INF2, TMEM127, PFKFB3, APP, VAT1, CDH5, LAMA4, PNPLA6, WDR1, FLNA,
APLP2, TSPAN9, PLOD1, MXRA8, RAB11FIP5, GPC1, PCOLCE, EHD2, SDF4, COL16A1, MRGPRF, CCND1, SMTN, LTBP2, CDC42BPB, PLEKHM2, PARVA, CD248, FSTL1, SHC1, PCDHGB5, HEG1, CHPF2, PPARD, SPSB1,
BCL9L, MYL9, TRIM8, TPM4, NDST1, GAA, LMNA, MMP2, ABL1, PPP1R12C, MARVELD1, GAS6, MAPKAPK2, CENPB, LAMC1, COL4A2, EFEMP2, PDGFRB, CAVIN1, MGAT4B, LAMB2, PDGFB, METRNL, H6PD, MFGE8,
DOCK6, CREB3L1, NID1, EMP1, LAMP1, FAM20C, RRBP1, PIP5K1C, CDC42EP1, TSPAN4, TIMP2, MYO1C, PALM2AKAP2, COL1A1, SELENON, ADAMTS7, LRRC32, COL5A1, CHPF, HSPG2, MPRIP, LOXL1, CRIM1, RPS6KA2, GPR107,
TFE3, CAPN2, SYDE1, COL6A3, COL12A1, KIRREL1, CHMP4B, NFE2L1, ARHGEF11, ITGB1, KANK2, GRN, CYB5R3, MMP14, LAMB1, NBL1, UBTD1, SNX9, DAPK3, SCARF2, ZC3H7B, CD151, SLC12A4, CTNNA1, SLC39A13
